Organism: Saccharomyces cerevisiae S288C
Source: Gene Ontology annotations
Aspect: biological process
Evidence codes: IDA direct assay; IGI genetic interaction; IMP mutant phenotype

Genes annotated directly (3):
- PMP1 (proteolipid ATPase): involved in, IGI with PMP2 (occurs in plasma membrane) PMID:8063750
- PMP2 (proteolipid ATPase): involved in, IGI with PMP1 (occurs in plasma membrane; has input PMA1; has input PMA2) PMID:8063750
- RLP24 (ATPase-activating ribosome biosynthesis protein): involved in, IMP (has input AFG2) PMID:23185031

Complexes and other annotated entities (1):
- CLB5-CDC28 kinase complex: involved in, IDA (has input YTA7) PMID:34471130

GO term: positive regulation of ATP-dependent activity
Any process that activates or increases the rate of an ATP-dependent activity.
Identifier: GO:0032781
Synonyms: positive regulation of adenosinetriphosphatase activity; positive regulation of ATPase activity; up regulation of ATPase activity; up-regulation of ATPase activity; upregulation of ATPase activity
Parent terms: is a regulation of ATP-dependent activity; is a positive regulation of molecular function
